Organism: Homo sapiens
Source: Probes & Drugs

Targets (4):
- NEU1 (neuraminidase 1): biochemical pActivity 5.54
- RELA (RELA proto-oncogene, NF-kB subunit): biochemical pActivity 4.72
- SIRT1 (sirtuin 1): cellular pActivity 5.75
- UBE2M (ubiquitin conjugating enzyme E2 M): biochemical pActivity 4.99

Compound: GARTANIN
